tRNA processing
Caenorhabditis elegans, Gene Ontology annotations

The process in which a pre-tRNA molecule is converted to a mature tRNA, ready for addition of an aminoacyl group.

Identifier: GO:0008033
Synonyms: tRNA maturation
Parent terms: is a RNA processing; is a tRNA metabolic process
Child terms with annotated genes: tRNA splicing, via endonucleolytic cleavage and ligation (7); tRNA modification (65); tRNA 3'-end processing (2); mitochondrial tRNA processing (8); tRNA 5'-end processing (7)
Aspect: biological process
Evidence codes: IBA biological aspect of ancestor; IEA electronic annotation

Genes annotated directly (7):
- H35B03.2 (Ribonuclease P protein subunit p30): involved in, IEA; IBA
- popl-5 (Ribonuclease P/MRP protein subunit POP5): involved in, IBA; IEA
- ssb-1 (Lupus La protein): involved in, IBA
- trm-1 (tRNA (guanine(26)-N(2))-dimethyltransferase): involved in, IEA; IBA
- tsen-2 (tRNA-intron lyase): involved in, IBA
- Y37E11B.6 (Zf-AD domain-containing protein): involved in, IBA
- Y62E10A.24 (Ribonuclease P protein subunit p20): involved in, IBA; IEA

Genes annotated directly: involved in, IEA (15):
- C45G9.2 (putative tRNA-dihydrouridine synthase-like protein C45G9.2)
- dus-2 (DRBM domain-containing protein)
- F36A2.2 (tRNA-dihydrouridine(16/17) synthase)
- gro-1 (C2H2-type domain-containing protein)
- mtcu-2 (Protein MTO1 homolog, mitochondrial)
- mttu-1 (putative mitochondrial tRNA-specific 2-thiouridylase 1)
- popl-4 (Ribonuclease P protein subunit p29)
- R74.7 (Putative tRNA (cytidine(32)/guanosine(34)-2'-O)-methyltransferase)
- rpr-1 (ncRNA)
- trmt-10C.1 (RNA (guanine-9-)-methyltransferase domain-containing protein 1)
- tut-1 (Cytoplasmic tRNA 2-thiolation protein 1)
- Y32H12A.6 (Flavodoxin-like domain-containing protein)
- Y37E11B.5 (tRNA-dihydrouridine(47) synthase)
- Y49A3A.3 (tRNA:m(4)X modification enzyme TRM13)
- Y71F9AL.1 (tRNA (guanine(10)-N(2))-methyltransferase TRMT11)

Further genes annotated to more specific terms (65):
- alkb-8 (Fe2OG dioxygenase domain-containing protein)
- arch-1 (Protein archease-like)
- C01G10.10 (putative tRNA N6-adenosine threonylcarbamoyltransferase, mitochondrial)
- C04F5.8 (tRNA (guanine(46)-N(7))-methyltransferase)
- C11D2.4 (Queuosine 5'-phosphate N-glycosylase/hydrolase)
- C23G10.7 (putative tRNA (uracil-O(2)-)-methyltransferase)
- C35D10.12 (Methyltransferase type 11 domain-containing protein)
- C53A5.17 (tRNA (guanine(37)-N(1))-methyltransferase)
- clpf-1 (Clp1 C-terminal domain-containing protein;Protein clpf-1)
- dph-3 (DPH-type MB domain-containing protein;Diphthamide biosynthesis protein 3)
- E02H1.5 (uncharacterized protein)
- elac-2 (Zinc phosphodiesterase ELAC protein 2 homolog;ribonuclease Z)
- elpc-1 (Elongator complex protein 1)
- elpc-2 (Elongator complex protein 2)
- elpc-3 (Elongator complex protein 3)
- elpc-4 (Elongator complex protein 4)
- F13G3.6 (Glycosyltransferase 2-like domain-containing protein)
- F25B5.5 (CDK5RAP1-like protein)
- F40F9.10 (tRNA(Phe) (4-demethylwyosine(37)-C(7)) aminocarboxypropyltransferase)
- F46B6.4 (Hflx-type G domain-containing protein)
- F46B6.5 (LisH domain-containing protein)
- hpo-31 (CCA tRNA nucleotidyltransferase 1, mitochondrial)
- JC8.4 (CMP/dCMP-type deaminase domain-containing protein)
- metl-1 (tRNA (guanine-N(7)-)-methyltransferase)
- metl-2 (tRNA N(3)-methylcytidine methyltransferase)
- moc-3 (Molybdopterin-synthase sulfurtransferase)
- mpst-1 (Putative thiosulfate sulfurtransferase mpst-1)
- mpst-2 (Rhodanese domain-containing protein)
- mpst-3 (thiosulfate sulfurtransferase)
- mpst-4 (Putative thiosulfate sulfurtransferase mpst-4)
- mpst-5 (thiosulfate sulfurtransferase)
- mpst-6 (thiosulfate sulfurtransferase)
- mpst-7 (Rhodanese domain-containing protein)
- mtcu-1 (TrmE-type G domain-containing protein)
- nath-10 (RNA cytidine acetyltransferase)
- nsun-2 (Doublecortin domain-containing protein;SAM-dependent MTase RsmB/NOP-type domain-containing protein;tRNA (cytosine(34)-C(5))-methyltransferase)
- popl-1 (Ribonucleases P/MRP protein subunit popl-1)
- pus-1 (Pseudouridylate synthase 1 homolog;tRNA pseudouridine synthase)
- rtcb-1 (RNA-splicing ligase RtcB homolog)
- secs-1 (O-phosphoseryl-tRNA(Sec) selenium transferase)
- T14B4.1 (tRNA/rRNA methyltransferase SpoU type domain-containing protein)
- tag-124 (putative tRNA pseudouridine synthase tag-124)
- tgt-1 (Queuine tRNA-ribosyltransferase catalytic subunit)
- tgt-2 (Queuine tRNA-ribosyltransferase accessory subunit 2)
- thum-1 (THUMP domain-containing protein)
- thum-3 (THUMP domain-containing protein)
- trm-61A (tRNA (adenine(58)-N(1))-methyltransferase catalytic subunit TRMT61A)
- trmt-10A (tRNA (guanine(9)-N(1))-methyltransferase)
- trmt-10C.2 (tRNA MethylTransferase)
- trmt-6 (tRNA (adenine(58)-N(1))-methyltransferase non-catalytic subunit TRM6)
- tsen-34 (tRNA-intron lyase;tRNA_int_endo domain-containing protein)
- tsen-54 (tRNA-splicing endonuclease subunit Sen54 N-terminal domain-containing protein)
- tut-2 (Cytoplasmic tRNA 2-thiolation protein 2)
- urm-1 (Ubiquitin-related modifier 1 homolog)
- W03F8.4 (EKC/KEOPS complex subunit TPRKB)
- wdr-4 (tRNA (guanine-N(7)-)-methyltransferase non-catalytic subunit)
- Y48C3A.18 (Threonylcarbamoyl-AMP synthase)
- Y48C3A.20 (tRNA pseudouridine(55) synthase)
- Y53C12A.10 (tRNA-uridine aminocarboxypropyltransferase 1)
- Y57G11C.43 (Protein KTI12 homolog)
- Y71H2AM.1 (N(6)-L-threonylcarbamoyladenine synthase)
- Y73B6BL.29 (tRNA pseudouridine synthase)
- Y92H12A.5 (tRNA (32-2'-O)-methyltransferase regulator THADA)
- Y92H12BL.1 (TRAM domain-containing protein;Threonylcarbamoyladenosine tRNA methylthiotransferase)
- ZK632.14 (DNA/RNA-binding protein Alba-like domain-containing protein)
